Structure: epithelium of phallic urethra of female
Species: Mus musculus
Database: Alliance of Genome Resources curated wild-type expression
Description: The epithelium of phallic urethra of female (ephur) (TS:20-TS:24) is derived from cloacal endoderm and derived from the urethral plate epithelium (TS:19). Located within the genital tubercle of male/female. At TS:20, the urethral plate epithelium has not canalised and only the plate is seen. At TS:21, as the plate begins to canalise and form a tube, it is subdivided into the urethral plate epithelium of male/female (syn: urethral plate), the bilaminar epithelium located distally, and into the phallic urethral tube epithelium (syn: proximal phallic urethral epithelium) which is the part of the urethral epithelium that has septated into a canalised tube proximally, and it is open at the proximal urethral meatus. The proximal urethral meatus closes in males, a process which begins around TS:23 and is not present in males at TS:25. In females, the proximal urethral meatus remains open to TS:27 (closed by TS:28, p8). The epithelium of phallic urethra of male/female becomes the epithelium of penile urethra/clitoral urethra at TS:25.
Identifier: EMAPA:30470
Parent terms: is a female reproductive system epithelium; part of genital tubercle of female; part of phallic urethra of female
Child terms with annotated genes: urethral tube epithelium of female (24); proximal urethral meatus of female (10); urethral plate epithelium of female (50)
Aspect: anatomical structure

Genes expressed here (71):
- 2310076G05Rik (RIKEN cDNA 2310076G05 gene): (TS21, RNA in situ)
- 4933438K21Rik (RIKEN cDNA 4933438K21 gene): (TS21, RNA in situ)
- 5230400M03Rik (RIKEN cDNA 5230400M03 gene): (TS21, RNA in situ)
- Acp3 (acid phosphatase 3): (TS20, RNA in situ)
- Anxa8 (annexin A8): (TS23, RNA in situ); (TS20, RNA in situ)
- Apcdd1 (adenomatosis polyposis coli down-regulated 1): (TS21, RNA in situ)
- Atp1b1 (ATPase, Na+/K+ transporting, beta 1 polypeptide): (TS23, RNA in situ)
- Bnipl (BCL2/adenovirus E1B 19kD interacting protein like): (TS20, RNA in situ)
- C130075A20Rik: (TS21, RNA in situ)
- Clca1 (chloride channel accessory 1): (TS20, RNA in situ)
- Cldn3 (claudin 3): (TS20, RNA in situ)
- Cldn6 (claudin 6): (TS20, RNA in situ)
- Cldn7 (claudin 7): (TS20, RNA in situ)
- Cmklr2 (chemerin chemokine-like receptor 2): (TS20, RNA in situ)
- Col17a1 (collagen, type XVII, alpha 1): (TS21, RNA in situ)
- Col19a1 (collagen, type XIX, alpha 1): (TS21, RNA in situ)
- Cpm (carboxypeptidase M): (TS21, RNA in situ)
- Crygc (crystallin, gamma C): (TS20, RNA in situ)
- Cxcl14 (C-X-C motif chemokine ligand 14): (TS21, RNA in situ)
- Cyp3a11 (cytochrome P450, family 3, subfamily a, polypeptide 11): (TS20, RNA in situ)
- Dbndd2 (dysbindin domain containing 2): (TS20, RNA in situ)
- Dlx1 (distal-less homeobox 1): (TS21, RNA in situ)
- Dlx6os3 (distal-less homeobox 6, opposite strand 3): (TS21, RNA in situ)
- Dsc3 (desmocollin 3): (TS21, RNA in situ)
- Dsg2 (desmoglein 2): (TS21, RNA in situ)
- Elf3 (E74-like factor 3): (TS23, RNA in situ)
- Entpd3 (ectonucleoside triphosphate diphosphohydrolase 3): (TS20, RNA in situ)
- Fbxw2 (F-box and WD-40 domain protein 2): (TS20, RNA in situ)
- Foxa1 (forkhead box A1): (TS20, RNA in situ)
- Foxa2 (forkhead box A2): (TS20, RNA in situ)
- Gata3 (GATA binding protein 3): (TS23, RNA in situ)
- Gja1 (gap junction protein, alpha 1): (TS21, RNA in situ)
- Grid2 (glutamate receptor, ionotropic, delta 2): (TS21, RNA in situ)
- Gstt3 (glutathione S-transferase, theta 3): (TS20, RNA in situ)
- Gucy1a1 (guanylate cyclase 1, soluble, alpha 1): (TS21, RNA in situ)
- Hoxb13 (homeobox B13): (TS21, RNA in situ); (TS20, RNA in situ)
- Igfbp2 (insulin-like growth factor binding protein 2): (TS21, RNA in situ)
- Il17re (interleukin 17 receptor E): (TS20, RNA in situ)
- Irs4 (insulin receptor substrate 4): (TS21, RNA in situ)
- Isl1 (ISL1 transcription factor, LIM/homeodomain): (TS23, RNA in situ)
- Kcnab1 (potassium voltage-gated channel, shaker-related subfamily, beta member 1): (TS21, RNA in situ)
- Kcnk1 (potassium channel, subfamily K, member 1): (TS23, RNA in situ); (TS21, RNA in situ)
- Krt15 (keratin 15): (TS21, RNA in situ)
- Krt19 (keratin 19): (TS20, RNA in situ)
- Krt6a (keratin 6A): (TS21, RNA in situ); (TS20, RNA in situ)
- Krt8 (keratin 8): (TS20, RNA in situ)
- Lef1 (lymphoid enhancer binding factor 1): (TS21, RNA in situ)
- Lhfpl3 (lipoma HMGIC fusion partner-like 3): (TS21, RNA in situ)
- Lnx1 (ligand of numb-protein X 1): (TS23, RNA in situ)
- Mal2 (mal, T cell differentiation protein 2): (TS20, RNA in situ)
- Meis1 (Meis homeobox 1): (TS23, RNA in situ)
- Msx2 (msh homeobox 2): (TS21, RNA in situ)
- Nfib (nuclear factor I/B): (TS23, RNA in situ)
- Nr3c1 (nuclear receptor subfamily 3, group C, member 1): (TS23, RNA in situ)
- Prr5l (proline rich 5 like): (TS23, RNA in situ)
- Ptgfr (prostaglandin F receptor): (TS21, RNA in situ)
- Ripk4 (receptor-interacting serine-threonine kinase 4): (TS20, RNA in situ)
- S100a6 (S100 calcium binding protein A6 (calcyclin)): (TS20, RNA in situ)
- Scel (sciellin): (TS23, RNA in situ)
- Slc14a1 (solute carrier family 14 (urea transporter), member 1): (TS21, RNA in situ)
- Smoc2 (SPARC related modular calcium binding 2): (TS21, RNA in situ)
- Sostdc1 (sclerostin domain containing 1): (TS21, RNA in situ)
- Sox2 (SRY (sex determining region Y)-box 2): (TS20, RNA in situ)
- Sox7 (SRY (sex determining region Y)-box 7): (TS20, RNA in situ)
- Tfap2c (transcription factor AP-2, gamma): (TS21, RNA in situ)
- Tjp2 (tight junction protein 2): (TS23, RNA in situ)
- Tle4 (transducin-like enhancer of split 4): (TS21, RNA in situ)
- Tspan12 (tetraspanin 12): (TS21, RNA in situ)
- Ttr (transthyretin): (TS21, RNA in situ)
- Wnt5a (WNT family member 5A): (TS21, RNA in situ)
- Wnt7a (WNT family member 7A): (TS21, RNA in situ)

Further genes annotated to more specific terms (8):
- Ano9 (anoctamin 9)
- Ar (androgen receptor)
- Cyp3a41a (cytochrome P450, family 3, subfamily a, polypeptide 41A)
- Dmd (dystrophin, muscular dystrophy)
- Esr1 (estrogen receptor 1 (alpha))
- Mki67 (antigen identified by monoclonal antibody Ki 67)
- Pgr (progesterone receptor)
- Tbc1d8 (TBC1 domain family, member 8)
